Organism: Homo sapiens
Source: Human Phenotype Ontology gene annotations

Genes with this phenotype in their diseases (8):
- CACNA1A (calcium voltage-gated channel subunit alpha1 A): spinocerebellar ataxia type 6 (OMIM:183086, 2/5)
- CSNK1D (casein kinase 1 delta): advanced sleep phase syndrome 2 (OMIM:615224)
- EDNRA (endothelin receptor type A): migraine (OMIM:157300)
- ESR1 (estrogen receptor 1): migraine (OMIM:157300)
- KCNK18 (potassium two pore domain channel subfamily K member 18): migraine, with or without aura, susceptibility to, 13 (OMIM:613656)
- LAMB1 (laminin subunit beta 1): adult-onset leukoencephalopathy without lacunae (OMIM:621424, 1/1)
- TNF (tumor necrosis factor): migraine (OMIM:157300)
- TREX1 (three prime repair exonuclease 1): Retinal vasculopathy with cerebral leukoencephalopathy and systemic manifestations (ORPHA:247691, occasional)

Phenotype: Migraine without aura
Repeated headache attacks lasting 4-72 h fulfilling at least two of the following criteria: 1) unilateral location, 2) pulsating quality, 3) moderate or severe pain intensity, and 4) aggravation by or causing avoidance of routine physical activity such as climbing stairs. Headache attacks are commonly accompanied by nausea, vomiting, photophobia, or phonophobia.
Identifier: HP:0002083
Parent terms: is a Migraine
